# exocytic insertion of neurotransmitter receptor to postsynaptic membrane

Organism: Rattus norvegicus
Source: Gene Ontology annotations
Aspect: biological process
Evidence codes: IBA biological aspect of ancestor; IDA direct assay; IEA electronic annotation; IMP mutant phenotype; ISO sequence orthology

The exocytic fusion of neurotransmitter receptor containing vesicles with the postsynaptic membrane resulting in the integration of NT receptors, enabling them to participate in neurotransmitter reception. This process includes tethering and docking steps that prepare vesicles for fusion.

Genes annotated directly (7):
- Exoc4 (exocyst complex component 4): involved in, ISO
- Sacm1l (SAC1 like phosphatidylinositide phosphatase): involved in, ISO
- Snap23 (synaptosome associated protein 23): involved in, IDA (occurs in GABA-ergic synapse; occurs in hippocampal formation) PMID:26839408; IMP (occurs in GABA-ergic synapse; occurs in hippocampal formation) PMID:26839408
- Snap47 (synaptosome associated protein 47): involved in, IEA; ISO
- Stx3 (syntaxin 3): involved in, IBA; ISO
- Stx4 (syntaxin 4): involved in, IDA (occurs in Schaffer collateral - CA1 synapse) PMID:20434989; IDA (occurs in glutamatergic synapse; occurs in hippocampal formation) PMID:20434989; IMP (occurs in Schaffer collateral - CA1 synapse) PMID:20434989; IMP (occurs in glutamatergic synapse; occurs in hippocampal formation) PMID:20434989
- Vamp2 (vesicle-associated membrane protein 2): involved in, ISO

Identifier: GO:0098967
Parent terms: is a exocytosis; is a regulation of postsynaptic membrane neurotransmitter receptor levels; part of neurotransmitter receptor transport to postsynaptic membrane
